# Human adenovirus 58 CR1-beta (gene: E3)

Organism: Homo sapiens
Source: Enrichr library Virus-Host PPI P-HIPSTer 2020
Set type: human proteins that interact, or are predicted to interact, with a virus or viral protein
Resource: http://phipster.org/

Genes (168):
A8MT79, ADGRA3, ADRB2, ALPK2, ALPK3, ARHGEF4, ARRB2, ATM, B2M, BAG3, BARD1, BRCA1, BTNL10P, CADM2, CADM3, CD1C, CD200R1L, CD300C, CD7, CD8A, CDK2, CEACAM16, CEACAM21, CLMP, CNTN5,
CRTAM, CSNK2A1, CTLA4, CTNNB1, DAAM1, DCC, DIAPH1, DSCAML1, DTX3, ECT2, EFNA1, EGFR, ELAVL1, ESAM, ESR1, EVL, EZR, FASLG, FCRL2, FCRLA, FGFR1, FGFR4, FGFRL1, FLNA, FLNB,
FLNC, FLT1, FMNL1, FN1, GRAPL, GRB2, GSK3B, HEPACAM, HLA-A, HLA-B, HLA-C, HLA-DMA, HLA-DPB1, HLA-DQB2, HLA-DRB1, HLA-DRB3, HLA-DRB4, HLA-G, HLA-H, HMCN1, HMCN2, HSPA5, HSPG2, ICOS, IGLON5,
IGSF11, IGSF5, IL1R2, IL36R, ITGA4, ITGB1, JAM2, JAM3, KALRN, KAZALD1, KDR, KIR3DS1, KIT, LIG4, LILRB1, LILRB2, LILRB5, LRRC24, LSAMP, MEX3C, MFAP3, MPZL1, MPZL2, MPZL3, MSN,
MUSK, MXRA8, MYBPC2, MYBPHL, MYOT, MYPN, NBN, NCR2, NEXN, NPM1, NRG1, NRG2, PARP1, PARP4, PAXIP1, PDGFRB, PDGFRL, PFAS, PKD1, PSG11, PSMD4, PTPRQ, RAD23B, RFC1, ROR2,
SCN2B, SFN, SIGLEC7, SIGLECL1, SMAD3, SPEG, SRC, SRPK2, STAT1, STAT3, SUMO1, SUMO2, TMEM81, TMIGD1, TP53, TRA, TRB, TRBC2, TRBV12-3, TRDC, TRGC1, TRGC2, TRGV3, TRIB3, TRIM28,
TTN, UBC, UBD, UNC5A, UNC5C, VARS1, VCAM1, VCPIP1, VSIG10, VSTM2B, WASF1, XRCC1, YWHAB, YWHAE, YWHAG, YWHAH, YWHAQ, YWHAZ
